kinase binding
Rattus norvegicus, Gene Ontology annotations

Binding to a kinase, any enzyme that catalyzes the transfer of a phosphate group.

Identifier: GO:0019900
Parent terms: is a enzyme binding
Child terms with annotated genes: protein kinase binding (780); phosphatidylinositol 3-kinase catalytic subunit binding (3)
Aspect: molecular function
Further genes annotated only to more specific terms: 746
Evidence codes: IBA biological aspect of ancestor; IDA direct assay; IEA electronic annotation; IPI physical interaction; ISO sequence orthology; ISS sequence or structural similarity

Genes annotated directly (34):
- Akap5 (A-kinase anchoring protein 5): enables, IDA PMID:10939335
- Cav1 (caveolin 1): enables, IPI with Hk1 PMID:16419038
- Chp1 (calcineurin-like EF-hand protein 1): enables, IDA PMID:12966074
- Dusp12 (dual specificity phosphatase 12): enables, IPI with Gck PMID:10913113
- Errfi1 (ERBB receptor feedback inhibitor 1): enables, IPI with UniProtKB:P00533 PMID:17599051
- Foxa2 (forkhead box A2): enables, IPI with RGD:1319072 PMID:19478084
- Gckr (glucokinase regulator): enables, IPI with Gck (part of response to glucose) PMID:19807849
- Gfap (glial fibrillary acidic protein): enables, IPI with Nme2 PMID:11082283; IPI with Nme1 PMID:11082283
- Hpca (hippocalcin): enables, IPI with Ckb PMID:23142228
- Itgb1 (integrin subunit beta 1): enables, IPI with Ptk2 PMID:16935300; IPI with Gsk3b PMID:18677563
- Kif1b (kinesin family member 1B): enables, IPI with Magi2 PMID:12097473
- Ldha (lactate dehydrogenase A): enables, IPI with Nme1 PMID:17572440
- Ldhb (lactate dehydrogenase B): enables, IPI with Nme2 PMID:17572440
- Midn (midnolin): enables, IPI with UniProtKB:P35557 PMID:24187134
- Mob4 (MOB family member 4, phocein): enables, IPI with Nme1 PMID:11872741
- Myom1 (myomesin 1): enables, IBA; IEA; ISO
- Nap1l1 (nucleosome assembly protein 1-like 1): enables, IPI with Dgkz PMID:24893663
- Nol3 (nucleolar protein 3): enables, IPI with UniProtKB:P68400 PMID:12191471
- Ntrk1 (neurotrophic receptor tyrosine kinase 1): enables, IPI with RGD:1332211 PMID:10679771; IPI with Abl1 PMID:10679771
- Opa1 (OPA1, mitochondrial dynamin like GTPase): enables, IPI with Nme4 PMID:23150663
- Parp6 (poly (ADP-ribose) polymerase family, member 6): enables, IBA
- Parp8 (poly (ADP-ribose) polymerase family, member 8): enables, IBA
- Pebp1 (phosphatidylethanolamine binding protein 1): enables, IPI with Grk2 PMID:14654844
- Pfkfb1 (6-phosphofructo-2-kinase/fructose-2,6-biphosphatase 1): enables, IPI with RGD:69130 PMID:11522786
- Pfkfb2 (6-phosphofructo-2-kinase/fructose-2,6-biphosphatase 2): enables, IPI with RGD:69130 PMID:11522786
- Ppp1r9b (protein phosphatase 1, regulatory subunit 9B): enables, IPI with Kalrn PMID:11182094
- Prpsap1 (phosphoribosyl pyrophosphate synthetase-associated protein 1): enables, IPI with Prps2 PMID:9366267; IPI with Prps1 PMID:9366267
- Rab3il1 (RAB3A interacting protein-like 1): enables, IDA PMID:11516400
- Rb1 (RB transcriptional corepressor 1): enables, ISS; IEA; ISO
- Rps3 (ribosomal protein S3): enables, IPI with Akt1 PMID:20605787; ISO
- Slc2a1 (solute carrier family 2 member 1): enables, IPI with Hk1 PMID:16419038
- Slc2a3 (solute carrier family 2 member 3): enables, IPI with Hk1 PMID:16419038
- Vim (vimentin): enables, IPI with Nme2 PMID:11082283
- Wwc2 (WW and C2 domain containing 2): enables, IBA; IEA; ISO

Genes annotated directly: enables, ISO (47):
Per1 Emp2 Cry2 Akt1 Egfr Dgkd Casp1 Dgkh Ubqln1 Igsf9b Mob1b Dgkq Eef1a1 Ceacam1 Gadd45a Wdcp Cab39 Mycn Fas Sp100 Per2 Polr2a Per3 Itgb1bp1 Pip5k1a
Chia Hsp90ab1 Plg Atf5 Laptm4b Htt Sgo1 Cdc37 Ptpn22 Ap2a2 Pfkm Strada Ctnnb1 Wwc1 Tradd Park7 Tiam1 Pde8a Cnot9 Cry1 Klrk1 Dab2ip

Genes annotated directly: enables, IEA (6):
- Jakmip1 (janus kinase and microtubule interacting protein 1)
- Jakmip3 (janus kinase and microtubule interacting protein 3)
- Rps3l1 (ribosomal protein S3 like 1)
- Rasgrp3 (RAS guanyl releasing protein 3)
- Cebpa (CCAAT/enhancer binding protein alpha)
- Jakmip2 (janus kinase and microtubule interacting protein 2)

Genes annotated directly: enables, IEA; ISO (28):
- Aurkb (aurora kinase B)
- Bcar3 (BCAR3 adaptor protein, NSP family member)
- Cd160 (CD160 molecule)
- Cebpb (CCAAT/enhancer binding protein beta)
- Crk (CRK proto-oncogene, adaptor protein)
- Dlg1 (discs large MAGUK scaffold protein 1)
- Dlg2 (discs large MAGUK scaffold protein 2)
- Dlg3 (discs large MAGUK scaffold protein 3)
- Dlg4 (discs large MAGUK scaffold protein 4)
- Eif4enif1 (eukaryotic translation initiation factor 4E nuclear import factor 1)
- Flna (filamin A)
- Myom2 (myomesin 2)
- Pfkl (phosphofructokinase, liver type)
- Pink1 (PTEN induced kinase 1)
- Ppp2r5a (protein phosphatase 2, regulatory subunit B', alpha)
- Prkn (parkin RBR E3 ubiquitin protein ligase)
- Rad23a (RAD23 nucleotide excision repair protein A)
- Snai1 (snail family transcriptional repressor 1)
- Stub1 (STIP1 homology and U-box containing protein 1)
- Stx1a (syntaxin 1A)
- Tax1bp1 (Tax1 binding protein 1)
- Telo2 (telomere maintenance 2)
- Tnfaip3 (TNF alpha induced protein 3)
- Tns2 (tensin 2)
- Tollip (toll interacting protein)
- Trip6 (thyroid hormone receptor interactor 6)
- Ttc28 (tetratricopeptide repeat domain 28)
- Tti1 (TELO2 interacting protein 1)

Genes annotated directly: enables, IBA; ISO (4):
Sit1, Parp16, Lrrc14, Wwc3
